# regulation of JNK cascade

Organism: Dictyostelium discoideum
Source: Gene Ontology annotations
Aspect: biological process
Evidence codes: IBA biological aspect of ancestor

Any process that modulates the frequency, rate or extent of signal transduction mediated by the JNK cascade.

Genes annotated directly (1):
- DDB_G0283417 (hypothetical protein): involved in, IBA

Identifier: GO:0046328
Parent terms: is a regulation of MAPK cascade
Regulates: regulates JNK cascade
